ZNF589 (zinc finger protein 589)
Homo sapiens, DoRothEA, low-confidence levels D and E

Confidence scale: A (highest, curated) to E (lowest, predicted from motifs or co-expression)

Confidence D, positive mode of regulation (422):
MSN, LINC01228, RPARP, SNOZ6.2, RN7SL88P, FOSL2, IL6, RTN4, TMEM120B, DSTYK, AKR1C7P, DTNBP1, SEL1L, TNS3, CDH23, KCNN4, TXNDC2, TNFAIP8, LONRF2, DDX60L, LITAF, PTBP1, ACAP2, MEX3C, RPL5P21,
PARD3B, DNAH17, GMPR, CHD2, ARHGAP22, AP001042.1, ATP6V0A1, LINC01768, AC008155.2, STAT3, CCDC26, SPTBN1, PRKAR2B, SDC3, LTBP1, RPL23AP93, BBC3, ANK1, EHF, NSMAF, TGFBR3, TMSB4X, NAV2, GYPC, ATP5MC1P3,
MOCS1, C12orf76, CDCP1, SNORD13P3, LYRM1, RAPGEF6, LINC03040, RNA5SP478, COX6A1P2, ABCG1, AC012594.1, MIR4679, SPMIP3, C20orf203, PRPF31, SLC6A6, LHX3, Z98941.1, U4.4, RAPGEF5, HCG20, PCYT1A, RN7SL66P, PDCD1LG2, LAPTM5,
AC018816.3, NFE2L2, DDIT4, WEE1, TBC1D31, LPAL2, CD22, ANK3, KLF9, PTPN7, AC127383.1, RP1, TMBIM6, RNF157, IGLV3, RNA5SP327, PIK3C2B, GDF15, CMTR1, NCOA3, SMAD3, NLRC5, PIM1, CPED1, METAP1D,
KCNH2, ARPC3P5, LINC01754, IGF1, RHO, VSIR, ST3GAL2, THADA, CLIP1, RP6, FOXP1, RN7SKP249, AC012306.2, LUADT1, SUSD4, CACNB4, ATP2B4, F2RL3, SEC14L1, CANT1, NCK2, LINC01354, TPM4, SIPA1L3, NEAT1,
ARHGAP26, PLA2G6, ICAM2, CCPG1, ZNF521, PCBP1, RAB27A, SLIT3, CTD, SNX9, RNU5B-1, PPIAP16, LINC00963, SERPINE1, CHCHD4P5, GAPDHP28, CLIP2, CTBS, KB, USP6NL, SIAH1, HEMGN, SH3GL1, TRIB3, MED15,
MIR4309, RPS16P5, PPP4R1L, PCED1B, COLGALT2, STARD7, DUSP10, AC006499.7, RHOH, HMGN2P25, AC008154.5, EHD1, PDLIM5, LINC01484, GSE1, EPAS1, AC005083.1, AC116366.7, RNU6-1, B3GNTL1P2, LINC01413, SUPV3L1, LRBA, FHL2, RPL10P7,
RERE, KCTD14, P2RY8, ZFP36L1, RAB33A, SNRPGP9, TMEM217, ZFPM2, CD53, PIGPP4, MAD1L1, AC002366.3, MRPS22, PLXNA2, LINC00885, LINC02038, RN7SL862P, ABLIM3, KRT19P3, RASSF5, FCRLA, RPS10P7, CD84, LINC01732, CUBN,
ODF1, PGPEP1, SIGLEC28P, ARHGAP6, ANKRD7, ADAMTS14, NIBAN2, CDC42EP3, USP20, SH3BGRL3, AC011288.2, MEG3, VPS13D, SYN3, RDUR, CCDC162P, MIR1302, NPM1P30, NFAT5, GNG12, ANXA3, RUNX1, MTSS1, LRRC8B, HSDL1,
AC022210.2, NFIA, PRSS23, DLGAP1, STXBP5, LINC01907, CORO1C, MXD1, ALDH1A2, AC016903.1, ACTB, MLPH, LINC, MRPL48, BLOC1S4, KCNG1, MIR145, AK2, HSPE1P20, TNFAIP3, MAP1LC3B2, SOX7, FNBP1, OSTCP1, MTHFR,
OOSP1, CYFIP2, MACF1, ST6GAL1, NRXN3, ASTN2, RAP1GAP, LHFPL2, SLC9A1, KSR1, RN7SL116P, UBR4, ZMYND8, AC079807.4, MIR3190, PLEKHF1, ABCA10, XPC, FMNL3, AC018816.1, ANP32B, TBC1D14, HKDC1, RPS20P14, CD55,
CDK6, CPNE5, POPDC2, RNA5SP117, MIR3681HG, RFC1, RELN, H4C8, RPL21P133, AVPI1, NCOA7, SPRY4-AS1, LDLRAD3, ARL5A, RNU4, KLHL6, AC016723.4, XPR1, VDAC2P3, LINC02145, PIP4K2A, RNU7-1, MARCHF3, ANKRD55, MIR1322,
CDK5RAP2, LINC01844, PTK2, LINC01088, LINC01816, TYW2, HIGD1AP13, CFAP144P2, BMERB1, FGGY, FNDC3B, ANKRD33, XXYLT1, CAPN2, MME, CTSB, DAPK2, SSBP4, PDIK1L, KCNMB2, LINC00534, PTTG1IP, LINC00870, LINC00243, PPCDC,
LINC00656, OSBPL3, CYRIA, SNOU13.12, ZSCAN31, PTP4A2, MYH9, TH2LCRR, SLC7A5, ZNF217, LYPLAL1, BHLHE40, LINC01714, MAP3K5, SUSD1, NOSTRIN, RPGR, PPBPP2, AC006369.2, TANC1, C11orf24, FDXR, CNOT10, PAPPA, FPR3,
BCR, CMB9, LIMD1, FHL3, HS1BP3, ANGPTL2, VILL, BRD4, SLC35F6, SH3BGR, MRPS27, GALM, ABCA4, AC005220.3, DEK, RUNX2, MKNK2, MICAL2, CTIF, LINC03007, NOS3, WDR64, MIR1207, TMEM273, TCEA3,
LYSETP1, DNAJB12, PRAG1, ITPR2, MIR3128, SLC22A23, SLEAR, ANO10, WIPI1, GAB2, AC002480.2, RNA5SP493, POLRMTP1, ZDHHC13, IRF2BP2, BCAT1, DCTN4, SH3PXD2B, UBE2Q2P9, EVL, LINC00607, C1orf116, SREBF2-AS1, NFASC, LMO2,
PRPF8, USP34, CLEC16A, DRC1, TEX41, IL1A, ITGA8, BTF3P7, RNA5SP404, LINC00880, DPF3, Y_RNA.364, AC112518.3, ITGB3, LINC01485, CNIH3, ADIPOQ, NEB, PLEK, SREBF1, LIPC, FHAD1
